Organism: Bos taurus
Source: Gene Ontology annotations
Aspect: biological process
Evidence codes: IBA biological aspect of ancestor; IEA electronic annotation

Genes annotated directly (1):
- KIFBP (kinesin family binding protein): involved in, IBA

Genes annotated directly: involved in, IEA (4):
ATP1A3 MAP1A ABCD2 EPHB2

GO term: neuron projection maintenance
The organization process that preserves a neuron projection in a stable functional or structural state. A neuron projection is a prolongation or process extending from a nerve cell, e.g. an axon or dendrite.
Identifier: GO:1990535
Synonyms: neuron process maintenance; neuron protrusion maintenance; neuronal cell projection maintenance
Parent terms: is a neuron projection organization
